RO-4584820
Homo sapiens, Probes & Drugs

Targets (72):
- STK11 (serine/threonine kinase 11): inhibitor; biochemical pActivity 6.02
- AXL (AXL receptor tyrosine kinase): inhibitor; biochemical pActivity 5.91
- STK4 (serine/threonine kinase 4): inhibitor; biochemical pActivity 6.47
- STK3 (serine/threonine kinase 3): inhibitor; biochemical pActivity 6.49
- CCNE2 (cyclin E2): biochemical pActivity 8.22
- MAP2K6 (mitogen-activated protein kinase kinase 6): inhibitor; biochemical pActivity 5.82
- GAK (cyclin G associated kinase): inhibitor; biochemical pActivity 6.45
- FLT4 (fms related receptor tyrosine kinase 4): inhibitor; biochemical pActivity 6.16
- CAMK1G (calcium/calmodulin dependent protein kinase IG): inhibitor; biochemical pActivity 6.23
- CSNK2A3 (casein kinase 2 alpha 3): inhibitor; biochemical pActivity 6.35
- PRKAA2 (protein kinase AMP-activated catalytic subunit alpha 2): inhibitor; biochemical pActivity 6.21
- PHKG2 (phosphorylase kinase catalytic subunit gamma 2): inhibitor; biochemical pActivity 5.98
- NUAK1 (NUAK family kinase 1): inhibitor; biochemical pActivity 7.23
- MAP4K5 (mitogen-activated protein kinase kinase kinase kinase 5): inhibitor; biochemical pActivity 5.66
- RPS6KA1 (ribosomal protein S6 kinase A1): inhibitor; biochemical pActivity 5.72
- MAPK9 (mitogen-activated protein kinase 9): inhibitor; biochemical pActivity 6.45
- FLT3 (fms related receptor tyrosine kinase 3): inhibitor; biochemical pActivity 7.36
- TTK (TTK protein kinase): inhibitor; biochemical pActivity 5.77
- CCNE1 (cyclin E1): biochemical pActivity 8.22
- MAPK10 (mitogen-activated protein kinase 10): inhibitor; biochemical pActivity 5.8
- CDK2 (cyclin dependent kinase 2): biochemical pActivity 8.22
- ROCK2 (Rho associated coiled-coil containing protein kinase 2): inhibitor; biochemical pActivity 6.18
- MAP2K2 (mitogen-activated protein kinase kinase 2): inhibitor; biochemical pActivity 6.0
- CDK16 (cyclin dependent kinase 16): inhibitor; biochemical pActivity 7.15
- CSNK2A1 (casein kinase 2 alpha 1): inhibitor; biochemical pActivity 6.35
- RPS6KA4 (ribosomal protein S6 kinase A4): inhibitor; biochemical pActivity 6.95
- PRKAG1 (protein kinase AMP-activated non-catalytic subunit gamma 1): inhibitor; biochemical pActivity 6.12
- SIK2 (salt inducible kinase 2): inhibitor; biochemical pActivity 6.24
- STRADA (STE20 related adaptor alpha): inhibitor; biochemical pActivity 5.78
- TNIK (TRAF2 and NCK interacting kinase): inhibitor; biochemical pActivity 6.26
- CSNK2A2 (casein kinase 2 alpha 2): inhibitor; biochemical pActivity 6.76
- CLK2 (CDC like kinase 2): inhibitor; biochemical pActivity 6.44
- MAP4K1 (mitogen-activated protein kinase kinase kinase kinase 1): inhibitor; biochemical pActivity 6.0
- MYLK3 (myosin light chain kinase 3): inhibitor; biochemical pActivity 6.43
- CAMK2B (calcium/calmodulin dependent protein kinase II beta): inhibitor; biochemical pActivity 6.91
- GSK3B (glycogen synthase kinase 3 beta): inhibitor; biochemical pActivity 6.45
- RPS6KA3 (ribosomal protein S6 kinase A3): inhibitor; biochemical pActivity 6.06
- IRAK4 (interleukin 1 receptor associated kinase 4): inhibitor; biochemical pActivity 6.05
- PAK4 (p21 (RAC1) activated kinase 4): inhibitor; biochemical pActivity 6.74
- MAPK8 (mitogen-activated protein kinase 8): inhibitor; biochemical pActivity 6.1
- CDKL5 (cyclin dependent kinase like 5): inhibitor; biochemical pActivity 8.52
- CLK1 (CDC like kinase 1): inhibitor; biochemical pActivity 5.94
- NTRK1 (neurotrophic receptor tyrosine kinase 1): inhibitor; biochemical pActivity 5.83
- ADCK1 (aarF domain containing kinase 1): inhibitor; biochemical pActivity 5.82
- GSK3A (glycogen synthase kinase 3 alpha): inhibitor; biochemical pActivity 6.63
- MARK3 (microtubule affinity regulating kinase 3): inhibitor; biochemical pActivity 6.4
- JAK1 (Janus kinase 1): inhibitor; biochemical pActivity 6.41
- PDGFRB (platelet derived growth factor receptor beta): inhibitor; biochemical pActivity 6.07
- MARK4 (microtubule affinity regulating kinase 4): inhibitor; biochemical pActivity 6.37
- CSNK1A1 (casein kinase 1 alpha 1): inhibitor; biochemical pActivity 5.78
- MARK2 (microtubule affinity regulating kinase 2): inhibitor; biochemical pActivity 6.27
- LATS1 (large tumor suppressor kinase 1): inhibitor; biochemical pActivity 7.17
- PRKCD (protein kinase C delta): inhibitor; biochemical pActivity 6.17
- CDK7 (cyclin dependent kinase 7): inhibitor; biochemical pActivity 5.99
- AAK1 (AP2 associated kinase 1): inhibitor; biochemical pActivity 7.29
- PRKD3 (protein kinase D3): inhibitor; biochemical pActivity 7.15
- CLK4 (CDC like kinase 4): inhibitor; biochemical pActivity 6.2
- CDK9 (cyclin dependent kinase 9): inhibitor; biochemical pActivity 6.14
- BMP2K (BMP2 inducible kinase): inhibitor; biochemical pActivity 7.75
- ERCC2 (ERCC excision repair 2, TFIIH core complex helicase subunit): inhibitor; biochemical pActivity 5.92
- CAMK2G (calcium/calmodulin dependent protein kinase II gamma): inhibitor; biochemical pActivity 6.81
- MAP4K3 (mitogen-activated protein kinase kinase kinase kinase 3): inhibitor; biochemical pActivity 5.83
- PKN1 (protein kinase N1): inhibitor; biochemical pActivity 6.14
- PRKD2 (protein kinase D2): inhibitor; biochemical pActivity 6.89
- PRKAA1 (protein kinase AMP-activated catalytic subunit alpha 1): inhibitor; biochemical pActivity 6.13
- RPS6KA6 (ribosomal protein S6 kinase A6): inhibitor; biochemical pActivity 6.23
- CAMK2D (calcium/calmodulin dependent protein kinase II delta): inhibitor; biochemical pActivity 6.85
- RET (ret proto-oncogene): inhibitor; biochemical pActivity 7.28
- MELK (maternal embryonic leucine zipper kinase): inhibitor; biochemical pActivity 6.68
- NQO2 (N-ribosyldihydronicotinamide:quinone dehydrogenase 2): inhibitor; biochemical pActivity 6.19
- MAP2K1 (mitogen-activated protein kinase kinase 1): inhibitor; biochemical pActivity 5.95
- STK16 (serine/threonine kinase 16): inhibitor; biochemical pActivity 6.28
